microRNA set: ceramide metabolic process
Species: Homo sapiens
Database: miEAA, miRPathDB GO Biological process mature

microRNAs (6):
hsa-miR-1204, hsa-miR-125b-1-3p, hsa-miR-205-5p, hsa-miR-33a-5p, hsa-miR-487a-3p, hsa-miR-9-3p
